Organism: Mus musculus
Source: Gene Ontology annotations
Aspect: biological process
Evidence codes: IDA direct assay

Genes annotated directly (1):
- Id2 (inhibitor of DNA binding 2): involved in, IDA (has input Hes1) PMID:17681138

GO term: negative regulation of core promoter binding
Any process that stops, prevents or reduces the frequency, rate or extent of core promoter binding.
Identifier: GO:1904797
Synonyms: down regulation of core promoter binding; down-regulation of core promoter binding; downregulation of core promoter binding
Parent terms: is a negative regulation of transcription regulatory region DNA binding
